# pexophagy

Organism: Xenopus laevis
Source: Gene Ontology annotations
Aspect: biological process
Evidence codes: IEA electronic annotation; ISS sequence or structural similarity

The selective autophagy process in which a peroxisome is degraded by macroautophagy.

Genes annotated directly (3):
- pex5.S (peroxisomal biogenesis factor 5 S homeolog): acts upstream of or within, ISS
- pex2.L (peroxisomal biogenesis factor 2 L homeolog): acts upstream of or within, ISS
- acbd5.L (acyl-CoA binding domain containing 5 L homeolog): acts upstream of or within, IEA

Identifier: GO:0000425
Synonyms: macropexophagy
Parent terms: is a macroautophagy; is a autophagy of peroxisome
